Set: disrupted
Species: Homo sapiens
Database: Harmonizome dataset GeneRIF Biological Term Annotations
Set type: biological term
Association: gene-biological term associations from literature-supported statements describing functions of genes
Measurement: association by literature curation

Genes (282):
PRKCE, NCR2, MECP2, SOST, ORAI3, STAT5B, HSPA8, ATR, INHA, KAT8, MDC1, BRCA2, FAS, PKD1, TARDBP, TRAF6, FOXO1, IP6K1, CAND1, PER1, TGFBR3, HTT, STAT5A, PRKN, NPHS1,
PGGT1B, KRAS, ZCCHC7, HNRNPA1, PRSS1, DES, NTNG1, GSK3B, XRCC3, NEXMIF, PEX13, TEAD1, DBI, BCL2, IKBKE, CCL4, BARD1, SH3PXD2A, CDK4, NCF1C, MCPH1, SMO, TGFA, TAF4, LZTS3,
F2RL3, APOA1, CNTNAP2, IKBKG, IFITM3, PIK3CA, FBXW4, PRDM1, BAX, STAT6, CNR1, ERBB2, PAH, CCL2, GJA1, NLGN4X, CLN3, POU2F3, HTR2C, STX6, FOXO4, ANK1, RELA, ATP7B, CXCL12,
CX3CR1, FOXP2, TLR4, FIGLA, DPYD, AFF1, ABCC2, MLLT3, SIRPA, GABRA3, SPIN1, BBC3, AQP1, SLC7A7, ASXL1, AQP4, NCSTN, GFM1, NBAS, GNA13, SOX9, BDNF, STX16, CDKN1B, SEMA3A,
ATOH1, LCP2, GHR, SNX3, ANGPT2, DMD, CD81, CHEK1, RPL11, IFITM2, MEF2C, UBR4, NR2F2, YAP1, RPL5, SLC3A2, PTPN11, TCF7L2, PAX5, SCN5A, RHOB, TUBA4A, RIPK1, MSTN, MAPRE3,
TNFAIP3, KCNV2, SLC12A5, IFNG, PARK7, FOXO3, TAAR6, PPARG, SCN4A, NCF2, MET, TNFRSF1A, SHH, AKT2, PPP2CA, AKAP9, MLH1, PLK4, HLA-A, MMP9, PDGFB, FOLH1, KLF11, NDE1, S100B,
ABL1, NBEA, REST, FURIN, WEE1, PTPRD, NDEL1, GP1BA, AKT1, APAF1, PTTG1, SENP1, EGF, CSPG4, FRG1BP, RSPO1, PFDN5, TLR2, HBB, RAC1, HSPA4, DBN1, SMARCA5, ESR1, PGR,
ITGA3, IRAK1, DISC1, TP53, SPINK1, EPHA3, CACNA1H, HDAC6, VTI1A, SQSTM1, ASCL1, CREB3L2, CXCR4, HGF, IRAK4, PLAUR, MAP3K7, BCR, DCTN1, NFE2L2, COPA, CD40LG, IGF2, DROSHA, TJP1,
C12orf42, NCR1, GJB2, AHR, TRADD, CTCF, TENM4, MESD, TRPC6, GABRB2, GHRL, RUNX2, RHOA, AP1S3, IGF1R, BRCA1, PIK3R1, TLR3, SP1, DKC1, AR, STAT1, VAMP4, NR4A2, PRL,
FEZ1, FBLN1, AMBRA1, IL6, MTM1, GRM3, CTLA4, SAMHD1, GADD45A, RET, PMAIP1, PFDN2, CTNNA3, TAF7, CDC20, EP300, CDKN1A, CCL3, STAT3, DICER1, CX3CL1, HAMP, CEP152, CFL2, TGFB1,
FBXO32, CCR5, FHIT, RAN, RIOK2, VIM, IMMP2L, RDX, PTEN, ADCYAP1R1, NFKB1, RDH5, SLC4A10, ARID1A, DYNLT1, FANCC, CXCL5, TWNK, CTNNB1, KRT10, KMT2A, NRXN1, RSAD2, SPI1, TSC2,
EGFR, HRAS, ELMO1, LRRK2, CASP1, ALK, ORAI1
